Organism: Mus musculus
Source: MSigDB 2026.2.Mm, GO biological process

Members (22):
- Ada (adenosine deaminase)
- Adam8 (a disintegrin and metallopeptidase domain 8)
- Bak1 (BCL2-antagonist/killer 1)
- Bax (BCL2-associated X protein)
- Bbc3 (BCL2 binding component 3)
- Bcl2l11 (BCL2 like 11)
- Blm (Bloom syndrome, RecQ like helicase)
- Bmp4 (bone morphogenetic protein 4)
- Casp8 (caspase 8)
- Dffa (DNA fragmentation factor, alpha subunit)
- Efna1 (ephrin A1)
- Gli3 (GLI-Kruppel family member GLI3)
- Hif1a (hypoxia inducible factor 1, alpha subunit)
- Jak3 (Janus kinase 3)
- Nfkbid (nuclear factor of kappa light polypeptide gene enhancer in B cells inhibitor, delta)
- Ptcra (pre T cell antigen receptor alpha)
- Rag1 (recombination activating 1)
- Rorc (RAR-related orphan receptor gamma)
- Trp53 (transformation related protein 53)
- Vhl (von Hippel-Lindau tumor suppressor)
- Wnt5a (WNT family member 5A)
- Zc3h8 (zinc finger CCCH type containing 8)

Set: GOBP_THYMOCYTE_APOPTOTIC_PROCESS
thymocyte apoptotic process
Exact source: GO:0070242
